Gene set: rbbp5
Organism: Homo sapiens
Source: Harmonizome dataset GeneRIF Biological Term Annotations
Set type: biological term
Association: gene-biological term associations from literature-supported statements describing functions of genes
Measurement: association by literature curation
retinoblastoma binding protein 5. This gene encodes a ubiquitously expressed nuclear protein which belongs to a highly conserved subfamily of WD-repeat proteins. The encoded protein binds directly to retinoblastoma protein, which regulates cell proliferation. It interacts preferentially with the underphosphorylated retinoblastoma protein via the E1A-binding pocket B. Three alternatively spliced transcript variants that encode different protein isoforms have been described for this gene. [provided by RefSeq, Jul 2010] (NCBI Entrez Gene Database, 5929)

Genes (15):
ASH2L, CCAR2, DPY30, EMSY, H3-4, HCFC1, KDM6A, KMT2A, KMT2C, MEN1, PAXIP1, RBBP5, RBP5, SENP3, WDR5
